establishment of spindle localization
Canis lupus familiaris, Gene Ontology annotations

The directed movement of the spindle to a specific location in the cell.

Identifier: GO:0051293
Synonyms: establishment of spindle localisation; spindle positioning
Parent terms: is a microtubule cytoskeleton organization; is a establishment of localization in cell; is a spindle localization; is a establishment of organelle localization
Child terms with annotated genes: establishment of mitotic spindle localization (33); establishment of spindle orientation (30); establishment of meiotic spindle localization (5)
Aspect: biological process
Evidence codes: IEA electronic annotation; ISS sequence or structural similarity

Genes annotated directly (2):
- DYNC1H1 (dynein cytoplasmic 1 heavy chain 1): involved in, IEA
- OOEP (oocyte expressed protein): involved in, ISS

Further genes annotated to more specific terms (40):
HDAC3 UBXN2B INSC GPSM1 DCTN1 LLGL1 SPATA17 SAPCD2 SPIRE2 MISP A0A8I3P4P5 LLGL2 CLASP1 ASPM GJA1 ZW10 GPSM2 NDEL1 A0A8I3S0P2 CENPA PKHD1 MOS ANKFN1 A0A8I3P647 HTT
NDC80 SPDL1 LOC100683373 ARHGEF2 CLASP2 CDK5RAP2 NDE1 CCDC66 NSFL1C NUMA1 LOC119868166 LOC119864915 SPIRE1 PAFAH1B1 INPPL1
